Organism: Homo sapiens
Source: Harmonizome dataset HMDB Metabolites of Enzymes
Set type: metabolite
Association: protein-metabolite associations by manual literature curation
Measurement: association by literature curation

Genes (34):
- APOA4 (apolipoprotein A4)
- DGAT2 (diacylglycerol O-acyltransferase 2)
- CETP (cholesteryl ester transfer protein)
- CPT2 (carnitine palmitoyltransferase 2)
- LPL (lipoprotein lipase)
- CD36 (CD36 molecule (CD36 blood group))
- SLC27A1 (solute carrier family 27 member 1)
- MOGAT1 (monoacylglycerol O-acyltransferase 1)
- PLB1 (phospholipase B1)
- CPT1B (carnitine palmitoyltransferase 1B)
- DGAT1 (diacylglycerol O-acyltransferase 1)
- APOC3 (apolipoprotein C3)
- LIPF (lipase F, gastric type)
- LIPG (lipase G, endothelial type)
- APOB (apolipoprotein B)
- APOE (apolipoprotein E)
- PNLIP (pancreatic lipase)
- MOGAT2 (monoacylglycerol O-acyltransferase 2)
- P4HB (prolyl 4-hydroxylase subunit beta)
- LIPE (lipase E, hormone sensitive type)
- CES1 (carboxylesterase 1)
- MOGAT3 (monoacylglycerol O-acyltransferase 3)
- PNPLA3 (patatin like domain 3, 1-acylglycerol-3-phosphate O-acyltransferase)
- PNLIPRP2 (pancreatic lipase related protein 2 (gene/pseudogene))
- LIPA (lipase A, lysosomal acid type)
- PNLIPRP1 (pancreatic lipase related protein 1)
- MGLL (monoglyceride lipase)
- APOA1 (apolipoprotein A1)
- PNPLA4 (patatin like domain 4, phospholipase and triacylglycerol lipase)
- LIPC (lipase C, hepatic type)
- CEL (carboxyl ester lipase)
- MTTP (microsomal triglyceride transfer protein)
- CPT1A (carnitine palmitoyltransferase 1A)
- APOA5 (apolipoprotein A5)

Set: TG(22:2(13Z,16Z)/18:1(9Z)/22:5(4Z,7Z,10Z,13Z,16Z))
Link: http://www.hmdb.ca/metabolites/HMDB54443
